ovary septum development
Arabidopsis thaliana, Gene Ontology annotations

The process whose specific outcome is the progression of the ovary septum over time, from its formation to the mature structure. The ovary septum is the thin partition that divides the ovary, the basal portion of a carpel or group of fused carpels, that encloses the ovule(s).

Identifier: GO:0080126
Parent terms: is a developmental process involved in reproduction; is a plant septum development; part of plant-type ovary development
Aspect: biological process
Evidence codes: IGI genetic interaction

Genes annotated directly (1):
- HEC2 (basic helix-loop-helix (bHLH) DNA-binding superfamily protein): acts upstream of or within, IGI with HEC3, HEC1 PMID:17855426
